Transcription factor: ZNF557 (zinc finger protein 557)
Species: Homo sapiens
Database: ChEA3 tissue library, osteoblast
Content: genes co-expressed with the factor in samples of this tissue

Co-expressed genes (300):
RP11-320P11.1, H1-4, PLCG2, ANKRD30BL, H2BC3, H4C3, CTB-159G17.4, PPEF2, ZNF442, RIMBP3C, GPR137C, SLC1A6, LHFPL5, AC005086.3, RP1-34B20.21, DIP2C-AS1, H4C6, H4C16, ZSWIM1, RP11-384L8.2, SLC25A47P1, RP1-102G20.4, PCDHGB8P, H4C5, H1-5,
ELOBP4, H2AC12, H4C4, RAB37, HSBP1P1, CTD-2008O4.1, RP4-777G9.1, H2AC21, RP11-277I20.2, HLA-Z, SNRPGP18, RP11-410C4.2, STON2, HMGB1P23, CHCHD4P5, H2AC17, KCNJ13, RP11-226E21.4, NFU1P2, RP11-176H8.1, RP11-3K24.3, TRAPPC2P2, AC004945.1, MAPK9, MTRNR2L10,
ZNF460, TAS2R9, H3C10, ZNF121, RP1-27C22.1, AC007327.6, RP11-5N19.3, MARK2P8, H4C2, RP11-453N18.1, RPS3AP42, AP000857.2, H2BC15, POU5F2, RP11-9J18.1, ILF2P1, OR3D1P, RTL1, RPS26P5, HLA-DPB2, RP11-201O14.1, AC083875.2, MTRNR2L1, GPR22, RP11-1J11.1,
RP11-81B10.2, PLLP, CIAO2AP1, TMEM14EP, RP11-21M7.2, H2AC14, MKRN5P, RPL36AP48, EIF4E2P1, EVI2A, H2AC20, BMS1P22, OMG, FMO3, RP11-272L13.4, AL358113.1, RP11-666A8.11, NXNL2, APLF, H2AC4, PRR13P1, H3C3, AC016549.1, VNN3P, RP11-467I20.4,
ADAM32, PHB1P2, AC093084.1, MTRNR2L8, RPS16P5, RP11-170N16.2, H2BC4, H2BC13, MTRNR2L13, RP11-420B22.2, AP000769.1, SMG1P1, H2AC19, APOBEC4, ERVFRD-1, RP11-673D15.7, SMG1P3, DNAH7, ZNF490, RP13-461N9.2, KATNBL1P2, RSU1P3, AP3B2, RP11-532F6.2, GPR18,
H2BC7, GDAP2, CTB-20D2.1, TAS2R30, RP11-613M10.8, SNX2P2, FAM204CP, AC004076.9, RP11-144O23.22, CTC-527H23.1, RP11-393I2.2, SHOC1, H3C11, H2AC15, EML2, RP11-8L18.3, UHRF2P1, ACSM5, ARHGAP15, H2AC13, RP11-454F8.2, NRSN1, NOTCH2NLA, TNRC6B, SPATA31G1,
DAOA, RP11-19G24.2, TRAJ5, BMP2KL, OR7E13P, FNIP1, IL7, KLHL24, RP5-916O11.3, B3GAT1, H2BC10, TOR1AIP2, RP11-307N16.6, RP11-272L13.2, AC000367.1, MTRNR2L12, AC074375.1, RP11-98J23.1, NIP7P3, RP11-430H12.2, BLID, DELEC1, POMK, BMS1P7, KCND2,
PCNAP1, LARP4P, TIGD1, RP11-157K17.5, RPL17P17, PCCA, RP3-453I5.2, ICA1L, RP11-768G7.1, ANGPTL3, H2AC7, OFD1P17, KRT18P12, ANAPC10P1, RP11-397P13.6, ELOA3P, USP3, DUTP7, KIAA0825, TNPO1P1, FAM133CP, RP11-162A12.3, MRPL37P1, OR7E2P, PSAPL1,
RP11-795J1.2, HSPD1P11, B4GALNT2, ZBTB20, H4C11, AP004290.1, RP11-631M6.3, ERBIN, H3C2, TRAPPC3L, ZNF451, SUMO2P14, RP11-2J18.1, CEP295NL, PPP1R17, DYNC2H1, ANKRD20A19P, RALGAPA1P1, RP11-124L9.1, CCDC7, MEGF11, DDX18P5, RPL3P6, POU5F1P5, IPO8P1,
CATSPERT, COX6CP15, OR52D1, RP11-351O1.4, SPATA6L, AC003989.4, SERPINA10, ASPA, SLCO4C1, RPL18P10, INSIG1, RP11-16E23.4, CFL1P3, SLC25A51, USH2A, AC096921.2, AP004289.1, ZNF415P1, RP11-475D10.5, PIAS2, RP11-180I4.1, RP11-193I22.2, OR12D3, RP11-43D4.2, DNM1P51,
RP4-728D4.3, MTND4P32, TBCAP2, PLEKHA5, RPS2P44, ANKRD44, TRIM17, RP11-525G12.1, KRT18P31, KRT8P44, RP11-288K12.1, CTD-2381F24.1, NEK10, CCDC169, SMIM5, RBM15, PHF3, CCDC171, PM20D1, SFT2D2, ZNF141, RP11-252A24.2, MTCYBP32, RP11-687F6.4, RP11-182I10.2,
RP11-974F13.5, ZNF426, B3GALNT1P1, RP11-386I23.1, LIN7C, LINGO3, TBL1XR1, AC069063.2, C6orf163, RP11-551L14.4, RP11-680L20.1, ERVW-1, RPL21P23, MAGI2, AIMP1P1, GNG10P1, PCDHGB9P, DYNAP, DNAJC19P8, SMAD2, KLHL11, IGHV2-5, CSPG4P11, RP11-767L7.2, RP11-208G20.3
